# LIN28B (lin-28 RNA binding posttranscriptional regulator B)

Organism: Homo sapiens
Source: ChEA3 tissue library, all tissues
Content: genes co-expressed with the factor in samples of this tissue

Co-expressed genes (300):
IGF2BP1, TRIM71, LIN28A, IGF2BP3, SALL2, DNMT3B, L1TD1, SEPHS1, VRTN, USP44, SLC16A1, NPM1, PHC1, SINHCAF, NR6A1, ARID3B, ZFP42, XRCC5, TET1, PAICS, MSH2, TERF1, CD24, FZD7, NASP,
SLC7A3, LAMTOR5P1, HNRNPA1, RP11-1109M24.7, G3BP1, CECR2, MYH10, HMGB3, SMARCC1, POU5F1, ZSCAN10, HMMR, HNRNPA3P4, LRRN1, IPO5, ATP5MC3, BICC1, CRIPTO, BCAT1, RBPMS, CBX2, SEMA6A, C13orf42, POLR3G, RCOR2,
PODXL, TRIM24, PSAT1, GPC4, HSPD1, FRAS1, LDHB, ABHD12B, AASS, CCNG1, PSIP1, PRTG, CLDN6, CNMD, SSB, ST13P13, GULP1, UGP2, SERBP1, NLGN4X, GLDC, RP3-369A17.6, RBPMS2, PARP1, TEAD2,
HNRNPA2B1, PRDM14, RCC2, SALL4, DPPA4, IDH1, CSE1L, PPAT, KLHL23, USP28, ZIC5, STK26, NPM1P14, ADGRL2, NAP1L1, HSP90AB1, CDC25A, WDHD1, AKIRIN1, NLN, JARID2, DLEC1, BUB1B, HHLA1, SLC25A13,
DCP2, QSER1, GLI1, MDN1, MTA3, PPP1CC, NDC1, NANOG, NUP205, PLEKHA8, LAPTM4B, LRRK1, ANOS1, XPO1, TMEM97, RBM20, LOC102724560, FJX1, APELA, SLC39A10, HELLS, TTK, SNRPN, NAE1, ANKRD18CP,
CYP2S1, G3BP2, HNRNPC, PRPF40A, MDK, VASH2, JADE1, SET, ZIC2, AK4, SMARCA5, MCM4, RAN, TFAM, NIPSNAP1, NUCKS1, GABRB3, KDM1A, RRAS2, PLA2G3, ZNF732, MCM3, MAPK6, ACVR2B, SUPT16H,
TUBB, FBN3, NUDT15, GINS1, EPHA1, MIS18A, ENAH, CBS, RP11-240B13.2, EIF2S2P5, HDAC2, BUB1, CCT8, GPR176, DEPDC1B, OR4A4P, OR7E23P, LRFN2, OR4A19P, FAM47C, OR2AD1P, OR7E158P, RP11-205M3.1, ALOX12P1, OR4A47,
RP11-719L21.1, OR11G1P, IGF2BP2, OR7E18P, ADH5, CTC-559E9.12, CDC6, OR7E21P, HEATR1, PDLIM1P1, NONO, C9orf40, OR7E31P, SETSIP, OR7E43P, NANOGP8, CRIPTO3, PFAS, CBX5, CCNA2, GS1-388B5.1, SRSF1, VDAC1P3, PTPN13, OR2W5,
OR7E46P, DHX9P1, WWC2, NUDT21, PRKCI, MAD2L2, ADAMTS19, KPNA2, NCAPG, ACAT2, HMGA2, SFRP1, OR7E106P, KRT31, OR1N2, MAD2L1, UBA2, OR7E111P, G2E3, FAM124B, GREB1L, EIF2S2P2, VDAC1P2, PFKFB4, CCDC150P1,
OR7E109P, LARS1, DEPDC1, OR7E24, GPR135, CSNK2A1, LMNB1, SLC36A3, HNRNPU, PTPRG, NPM1P17, BLM, CCT4, HACD3, RFC3, ZNF589, ZIC3, H2AZ1, NKX1-2, TENT5B, TDRP, HSD17B4, FGFR1, CHD7, OR7E47P,
IGDCC3, U2SURP, CEACAM20, CCNB1, HNRNPD, GMNN, CENPH, LGR4, TIMCC, CTPS2, CXADR, USP9X, SALL1, FUBP1, CCT6A, FEZF1, PARPBP, CACHD1, PHC1P1, C18orf54, PAWR, PHGDH, HOMER1, NAA15, CENPV,
CHEK1, ILF2, NBPF2P, VRK1, CCNC, GMPS, ILF3, YES1, SKA3, CDCA2, ZNF281, DHX15, HIC2, DESI2, POLA1, KIF20B, SPAG5, ZNF121, BEND3, KPNB1, CENPE, PRKDC, ORC1, ARL5B, TMPO
